# skeletal muscle atrophy

Organism: Bos taurus
Source: Gene Ontology annotations
Aspect: biological process
Evidence codes: IEA electronic annotation; ISS sequence or structural similarity

A process, occurring in skeletal muscle, that is characterized by a decrease in protein content, fiber diameter, force production and fatigue resistance in response to different conditions such as starvation, aging and disuse.

Genes annotated directly (3):
- ACTN3 (actinin alpha 3): involved in, IEA
- ASB2 (ankyrin repeat and SOCS box containing 2): involved in, ISS
- CFLAR (CASP8 and FADD like apoptosis regulator): involved in, IEA

Identifier: GO:0014732
Parent terms: is a striated muscle atrophy; is a skeletal muscle adaptation
